Rhoq
Mus musculus, miEAA, miRTarBase mature

microRNAs (3):
mmu-miR-26a-5p mmu-miR-758-3p mmu-miR-7b-5p
